Organism: Macaca mulatta
Source: Gene Ontology annotations
Aspect: biological process
Evidence codes: IEA electronic annotation

Genes annotated directly (1):
- ARL8B (ADP ribosylation factor like GTPase 8B): involved in, IEA

GO term: antigen processing and presentation of polysaccharide antigen via MHC class II
The process in which an antigen-presenting cell expresses a polysaccharide antigen on its cell surface in association with an MHC class II protein complex.
Identifier: GO:0002505
Synonyms: polysaccharide antigen processing and presentation via MHC class II
Parent terms: is a antigen processing and presentation of peptide or polysaccharide antigen via MHC class II
